Disease: neurogenic-type arthrogryposis multiplex congenita-2
Species: Homo sapiens
Database: Alliance of Genome Resources disease annotations
Description: An arthrogryposis multiplex congenita that is characterized by congenital contractures at the elbows and knees, myopathy, absence of muscle spindles, congenital heart disease and spinal motor neuron depletion, and has material basis in autosomal recessive inheritance of homozygous mutation in the endoplasmic reticulum-golgi intermediate compartment protein 1 gene (ERGIC1) on chromosome region 5q35.
Identifier: DOID:0090124
Synonyms: AMC2; AMCN; AMC, neurogenic type; arthrogryposis multiplex congenita neurogenic type; neurogenic arthrogryposis multiplex congenita; neurogenic arthrogryposis multiplex congenita 2
Parent terms: is a arthrogryposis multiplex congenita
Evidence codes: IAGP association of genotype and phenotype

Associated genes (1):
- ERGIC1 (endoplasmic reticulum-golgi intermediate compartment 1): implicated, IAGP
